Relations of Homo sapiens NARF in MSigDB transcription factor motif sets, through Pathway Commons

NARF has its expression controlled by HNF1A; LEF1; NRF1.